# chromosome 9p deletion syndrome

Organism: Xenopus tropicalis
Source: Alliance of Genome Resources disease annotations
Evidence codes: IEA electronic annotation

A chromosomal deletion syndrome characterized by trigonocephaly, flattened occiput midface hypoplasia, long philtrum, prominent forehead, broad flat nasal bridge, anteverted nares, malformed external ears, hypertelorism, hypertonia, delayed psychomotor development and that has material basis in a contiguous gene deletion on the short arm of chromosome 9.

Associated genes (1):
- frem1 (FRAS1 related extracellular matrix 1): implicated via orthology, IEA based on Frem1 (Mmu)

Identifier: DOID:0060732
Synonyms: 9p syndrome; Alfi syndrome; chromosome 9, monosomy 9p; Monosomy 9p; monosomy 9p syndrome
Parent terms: is a chromosomal deletion syndrome
